microRNA set: compartment pattern specification
Species: Homo sapiens
Database: miEAA, miRPathDB GO Biological process mature

microRNAs (1):
hsa-miR-181a-5p
